Erythrocyte Lactate Transporter Defect
Rattus norvegicus, Rat Genome Database disease ontology annotations

Identifier: DOID:9002353
Synonyms: Lactate Transporter Defect, Myopathy due to
Parent terms: is a muscular disease
Evidence codes: ISO sequence orthology

Genes annotated directly (1):
- Slc16a1 (solute carrier family 16 member 1): ISO from CTD; ISO from OMIM; ISO from ClinVar PMID:10590411
